Organism: Mus musculus
Source: DoRothEA, low-confidence levels D and E
Confidence scale: A (highest, curated) to E (lowest, predicted from motifs or co-expression)

Confidence E, positive mode of regulation (282):
Ncor2 Zbtb7b Rpe Ctdnep1 Git1 Slc35e4 Ubtd1 Map2k2 Siva1 Ppp2r1a Zfpm1 Nr1h2 Cptp Otub1 Pex14 Arl8a Exosc4 Zfy1 Endog Thoc6 Rilp Tmub1 Pfn1 Bbln Zfy2
Bag6 Ube2m Rnf126 Rnf123 Keap1 Rbm15b Dot1l Pcnx3 Znhit2 Naa38 Cic Idh3g Tcf25 Dmwd Cenpb Abt1 Tmem102 Lrrc47 Ranbp3 Trip6 Ubox5 Ssna1 Elac2 Ptbp1 Spata2l
Zfp335 Mpg Bloc1s4 Lrfn3 Fbxw5 Atg4d Map2k7 Toe1 Ggn Ctdsp1 Zfp687 Snapc2 Ncaph2 Adrm1 Zfp865 Mad1l1 Ap5b1 B3galt6 Dnajb12 Maf1 Ccdc157 Ubac1 Fbxl15 Mrps34 Shkbp1
Timm50 Ilf3 Wiz Slc39a3 Usp5 Sf3b4 Zfp512b Vars1 Rnf40 Pex16 Ppp6r2 Yif1a Mrpl4 Zfp668 Polr2e Ccar2 Tbl3 Kmt2b Ints15 Rptor 2310022A10Rik B9d2 Zfpl1 Dcaf15 Zfp787
Ppp6r1 Tusc1 Ctdp1 Polr3h Sh3gl1 Brpf1 Slc61a1 Rpusd1 Jund Mospd3 Aamp Ikbkg Cep170b Ap2a1 Nosip Fbrsl1 Hcfc1 Isoc2b Rhof Ccdc188 Ube2j2 Surf2 Zfp219 Araf Thap4
Ndufs8 Zfp553 Tmem115 Slc33a2 Dus3l Mgrn1 Ccdc106 Deaf1 Nat14 Mllt1 Rhbdd2 Paox Atp5f1d Bap1 Zbtb45 Rexo1 Slc2a8 Scyl1 1110065P20Rik Trim28 Cbx4 Vac14 Mlf2 Thap7 Nacc1
Ccdc9 Chmp6 Wdr53 E2f4 Nubp1 Zbtb22 Ncbp2as2 Rbm42 Map1s Pop7 Axin1 Spsb2 Napa Slc66a1 Zfp653 Hes6 Ubxn6 Zfp703 Hmg20b Pef1 Tnrc18 Ints5 Il17rc Tmem198 Noc4l
Yju2 Cuedc1 Szrd1 Srebf1 Aurkaip1 Akt1s1 Zfp579 Med16 Smarcb1 Taf6l Tbc1d25 Spag7 Abhd12 Zfp513 Csnk1g2 Edem3 Fgfr1op2 Abhd17a Mtx1 Vps18 Rnf26 Mblac1 Bcl7b Lrrc41 Tsr3
Isoc2a Hk1 Naglu Zfp296 Grina Pcif1 Bahd1 Vps51 Paf1 Gmeb2 Ecsit Mlst8 Slc10a3 Zfp598 Mul1 Ddx54 Nfkbib Capn1 Ptges2 Zfp414 Dnttip1 Furin Stub1 Skor1 Scand1
Trir Adat3 Tpgs1 Sf3a2 Ndufaf3 Capn15 Pigq Fbrs Pex39 Evi5l Tigd5 Gipc1 Znrd2 Zdhhc24 Plec Mapk7 Snrnp48 Antkmt Fiz1 Tbc1d10b Jmjd8 Dda1 Rab1b Osgin1 Pusl1
Puf60 Irf2bp1 Bcl2l12 Rnh1 Tssc4 Ehmt1 Fzd9 Tesk1 Abhd8 Med26 Uqcrc1 Gpatch3 Actl10 Ppp4c Eefsec Pak4 Mif4gd Hspbp1 Zfp408 Scaf1 B9d1 Elob Ess2 Gpaa1 Eri3
Fpgs Stk11 Dgcr2 Epn1 Gna11 Prcc Zfp777

Transcription factor: Zfp628 (zinc finger protein 628)
